Organism: Homo sapiens
Source: Harmonizome dataset GeneSigDB Published Gene Signatures
Set type: PubMedID
Association: gene-PubMedID associations by PubMedID of publication reporting gene signature
Measurement: association by data aggregation

Genes (165):
ABCB1, ABCB4, ADGRL4, ADORA2B, AGA, AJUBA, AKR1B1, ANAPC1, AP1S2, ARHGAP29, ARMCX2, ATP2B4, AURKA, AURKB, AXL, BCAP29, BCHE, BDKRB2, BET1, BHLHE41, BNIP3, C1QTNF3, C3, CAPZA2, CARD10,
CAV2, CCDC77, CCN1, CD44, CD58, CD74, CDH13, CFI, CHST15, CLCN3, CLGN, CLIC3, COL18A1, COL1A1, COTL1, CTHRC1, CTNNB1, CXCL1, CXCL8, CXXC5, CYP1B1, DAPL1, DIRAS3, DNMBP, EIF3D,
EMP1, EREG, ESM1, F2RL1, FAM114A1, FAM3C, FEZ1, FKBP9P1, FN1, FOSL1, FOXG1, FOXM1, FRMD4A, GJB2, GNG11, GPX3, GTSE1, H2AZ2, HLA-B, HLA-C, HMGA2, HTRA1, ICAM1, IER5, IGFBP4,
IGFBP5, IGFBP7, IL1B, IL33, IQGAP2, ISYNA1, LAMA4, LGALS3, LIF, LUM, MDFIC, MFGE8, MMP1, MRC2, MRPS2, MSMO1, MXRA5, MYC, NAP1L1, NETO2, NPM1, NR2F1, PAG1, PALLD, PDGFC,
PDIA4, PDLIM3, PDLIM5, PEG10, PFKP, POLR1D, PON2, PPP1R15A, PRAME, PSAT1, PTX3, PXDN, RAB27A, RBP1, RFTN1, RGS10, S100A1, SACK1D, SARAF, SCARB2, SEC14L1, SEL1L3, SEMA3C, SERPINE1, SGCE,
SH3BGRL, SH3GLB2, SIK1, SLC16A6, SLC30A9, SLC38A1, SLC39A14, SLC7A5, SMIM14, SNORD22, SOD2, SPARC, SPCS3, SSPN, STC1, STMN3, SUSD6, SYTL2, TAF1D, TBC1D9, TBCB, TCEAL7, TCIM, TFPI2, TM4SF1,
TMEM200A, TMEM97, TMX4, TNC, TNFAIP6, TNFRSF11B, TNFSF10, TRIB2, TRIO, TSC22D1, TUBB6, TUSC3, UGDH, VCAM1, VEGFA

Gene set: 15466190-TableS2
Study: PMID:15466190
Link: http://genesigdb.org/genesigdb/signaturedetail.jsp?signatureId=15466190-TableS2
